Organism: Homo sapiens
Source: Harmonizome dataset CTD Gene-Chemical Interactions
Set type: chemical
Association: gene-chemical associations by manual literature curation
Measurement: association by literature curation

Genes (8):
CCL3 CCL2 VEGFA CCL5 CCL4 ACHE IL6R CXCL8

Gene set: Propidium
A phenanthridine that has formula C27H34N4. (Chemical Entities of Biological Interest Ontology, CHEBI_51246)
Link: http://ctdbase.org/detail.go?type=chem&acc=D011419
